# Abnormal Coat/Hair Pigmentation (MP:0002075)

Organism: Mus musculus
Source: Enrichr library KOMP2 Mouse Phenotypes 2022
Set type: genes associated with a phenotype
Resource: https://www.mousephenotype.org/

Genes (148):
Krt35 Pcm1 Cdc23 Fancl Sik3 Hdac7 U2af1 Slc39a10 Dhx38 Pik3cb Igfbp3 Cyb561 Pah Cdc42ep5 Hspd1 Cotl1 Atp7a Senp7 Ints7 Tmie Mettl16 Gsta4 Yeats2 Dph6 Fnta
Klhl5 Cog6 Dcp2 Mpzl2 Srsf4 Gtpbp4 Saxo4 Per2 Rcc2 Rln3 Chmp7 Fam24b Irx6 Myom2 Sparc Prss56 Appbp2 Cdc50b Cxcl17 Sbno1 Rnf168 Tmem175 Myo5a Slc24a3 Baz2b
Alg1 Kmt2b Nars2 Bex2 Arpc5l Ankle1 Carmil2 Ecpas Naa10 Usp39 Setmar Myo10 Dram2 Dusp7 Qsox1 Tmem72 Smc3 Nadk2 Bnc1 Cabp2 Lyst Snap23 Lmod3 Utp20 Dtnbp1
Apex2 Ovol1 Twf1 Aanat Sf3b3 Atxn7l3 Fndc3b Zc3h11a Zswim5 Cdc123 Polr1c Tmt1b Taok3 Zc3h4 Nfkb1 Tm9sf3 Ppp3ca Ddx59 Wdr12 Adcy1 Chic2 Gnb1l Emc4 Pfn1 Mypn
Mfsd8 Lama4 Trip13 Mc1r Samd11 Barx2 Sytl1 Rxylt1 Hif1an Sdc2 Vps26c Bms1 Wdr6 Mprip Trank1 Ppfia1 Mgrn1 Crot Smoc1 Kdm4c Bloc1s6 Mysm1 Fcrla Hspb9 Srbd1
Bola2 Hnrnph2 Tmprss6 Ppp5c Alg8 Eif3f Setd5 Sel1l3 Rex1bd Cgref1 Edem3 Mpv17l2 Ap2a1 Luc7l Afg1l Prr9 Caskin1 Hectd1 Bend3 Brd3 Obp2a Arpc2 Hps6
